Relations of Homo sapiens PRRT1 in curated interaction databases, through Pathway Commons

PRRT1 interacts with ARL6IP5 (BioGRID) [PMID 33961781]; FAM241B (BioGRID) [PMID 33961781]; MAL (IntAct/BioGRID) [PMID 32296183]; REEP6 (BioGRID) [PMID 33961781]; TRIM55 (BioGRID) [PMID 31391242]; TRIM63 (BioGRID) [PMID 31391242].